# BL2555 (UHRF1)

Organism: Homo sapiens
Source: Harmonizome dataset NURSA Protein Complexes
Set type: protein complex
Association: protein-protein complex associations by identification of protein in complex recovered using IP-MS
Measurement: protein complex by immuno-precipitation followed by mass spectrometry

Genes (274):
AARS1, ACTA1, ACTB, ACTBL2, ACTC1, ACTG1, ACTG2, ACTL6A, ACTL8, ADSL, ALDOA, ALYREF, ANXA2, AP2A1, ARF5, ARHGEF2, ARL1, BRIX1, CCT2, CCT3, CCT6A, CDC5L, CLASP1, CLASP2, CLIC1,
CNOT1, CNOT7, COIL, COPZ1, CSE1L, CSTA, DCD, DDB1, DDIT4, DDX17, DDX21, DDX31, DDX3X, DDX5, DDX50, DDX51, DDX52, DDX56, DHX15, DHX33, DHX9, DIAPH1, DKC1, DLAT, DLD,
DLST, DNMT1, DOHH, DPYSL2, DPYSL3, EBNA1BP2, EEF1A1, EEF1A2, EEF2, EIF4A2, ELOA, ELOB, ELOC, ENO1, EXOSC10, EXOSC6, FASN, FBL, FBLL1, FHL3, FIGNL1, FIRRM, FLNA, GAPDH, GAR1,
GLYR1, GPATCH4, GPI, GTF2I, GTF3C2, GTPBP2, H1-1, H1-10, H1-3, H2AC8, H2BC10, HCFC1, HNRNPA1, HNRNPC, HNRNPD, HNRNPH2, HNRNPK, HNRNPR, HNRNPU, HP1BP3, HRNR, HSP90AA1, HSP90AB1, HSP90B1, HSPA1B,
HSPA2, HSPA4, HSPA5, HSPA6, HSPA8, HSPA9, HSPB1, HSPD1, HSPH1, INTS4, IQGAP1, JUP, KGD4, KIF22, KIF23, KIFC1, KLHDC10, KPNB1, LAS1L, LDHA, LDHB, LIG1, LMNA, LOC100130283, LSM2,
MATR3, MCM6, MDC1, MKI67, MSH6, MTREX, MYBBP1A, MYH9, MYL12A, NAT10, NFIC, NHP2, NOLC1, NOM1, NOP10, NOP2, NOP56, NOP58, NOP9, NPM1, NUCLEOLIN, NUMA1, OGDH, PAICS, PARP1,
PCBP1, PCBP2, PCMT1, PCNA, PDCD11, PDHB, PFN1, PGK1, PHF8, PKM, PNO1, POLDIP3, POLR1A, POLR1B, POLR1C, POLR1G, PPIA, PRKDC, PRPF31, PSMA1, PSMC6, PSMD2, PSME3, PUF60, PUM1,
PWP2, PYCR2, QARS, RACGAP1, RAP1GAP, RBM15, RBM28, RBM39, RFC1, RFC2, RFC3, RFC4, RFC5, RFX5, RFXAP, RIF1, RPL10, RPL11, RPL13A, RPL14, RPL15, RPL18P4, RPL19, RPL21, RPL27A,
RPL31, RPL6, RPL7, RPL7A, RPLP0, RPLP1, RPLP2, RPS13, RPS14, RPS27A, RPS3A, RPS4X, RPS4Y1, RPS8, RRP12, RUVBL1, RUVBL2, S100A9, SART1, SEPTIN9, SF3B3, SLC1A5, SMARCA5, SNRNP200, SOD1,
SPTBN1, SRP14, STK3, STK4, TARDBP, TBCA, TBL3, TCOF1, TKT, TNPO2, TOP1, TOP1MT, TOP2A, TOP2B, TPI1, TPM3, TPM4, TPR, TRAPPC11, TRIM24, TRIM27, TRIM28, TRIM33, TRIP13, TTF1,
TUBA1B, TUBA3E, TUBB, TUBB2A, TUBB4B, TUBB6, TXN, U2AF1, UBA1, UBA52, UBTF, UHRF1, URB2, USP15, USP39, USP7, UTP18, VCP, VIM, WDR36, WRNIP1, YWHAB, YWHAE, YWHAZ
